# DNAJA4

Organism: Homo sapiens
Source: miEAA, NPInter mature

microRNAs (37):
- hsa-miR-103a-2-5p
- hsa-miR-107
- hsa-miR-1179
- hsa-miR-1207-3p
- hsa-miR-1266-5p
- hsa-miR-140-3p
- hsa-miR-15a-3p
- hsa-miR-15b-3p
- hsa-miR-16-1-3p
- hsa-miR-181a-3p
- hsa-miR-181b-5p
- hsa-miR-181c-3p
- hsa-miR-181d-5p
- hsa-miR-1913
- hsa-miR-195-3p
- hsa-miR-3144-3p
- hsa-miR-3151-5p
- hsa-miR-3153
- hsa-miR-3182
- hsa-miR-3197
- hsa-miR-324-3p
- hsa-miR-367-3p
- hsa-miR-379-3p
- hsa-miR-411-3p
- hsa-miR-424-3p
- hsa-miR-4287
- hsa-miR-4325
- hsa-miR-449c-3p
- hsa-miR-485-3p
- hsa-miR-497-3p
- hsa-miR-541-3p
- hsa-miR-554
- hsa-miR-629-3p
- hsa-miR-764
- hsa-miR-9-3p
- hsa-miR-92a-2-5p
- hsa-miR-96-3p
